# positive regulation of cell death (GO:0010942)

Organism: Mus musculus
Source: miEAA, GO Annotations indirect mature

microRNAs (128):
mmu-let-7b-5p mmu-miR-101a-3p mmu-miR-106b-5p mmu-miR-10a-5p mmu-miR-10b-5p mmu-miR-1187 mmu-miR-1188-5p mmu-miR-1192 mmu-miR-122-5p mmu-miR-124-3p mmu-miR-126a-5p mmu-miR-128-3p mmu-miR-129-1-3p mmu-miR-129-2-3p mmu-miR-130a-3p mmu-miR-130b-3p mmu-miR-132-3p mmu-miR-133a-3p mmu-miR-140-5p mmu-miR-143-3p mmu-miR-143-5p mmu-miR-149-5p mmu-miR-150-5p mmu-miR-155-5p mmu-miR-15a-5p
mmu-miR-17-5p mmu-miR-181a-5p mmu-miR-188-5p mmu-miR-1896 mmu-miR-1933-3p mmu-miR-1941-5p mmu-miR-199a-5p mmu-miR-19b-3p mmu-miR-1a-3p mmu-miR-201-5p mmu-miR-204-5p mmu-miR-20a-5p mmu-miR-210-3p mmu-miR-214-3p mmu-miR-216a-5p mmu-miR-216b-5p mmu-miR-221-3p mmu-miR-222-3p mmu-miR-223-3p mmu-miR-23a-3p mmu-miR-23b-3p mmu-miR-24-3p mmu-miR-26a-1-3p mmu-miR-26a-5p mmu-miR-26b-5p
mmu-miR-27a-5p mmu-miR-291a-3p mmu-miR-291b-3p mmu-miR-294-3p mmu-miR-294-5p mmu-miR-295-3p mmu-miR-295-5p mmu-miR-297a-5p mmu-miR-297b-5p mmu-miR-297c-5p mmu-miR-29a-3p mmu-miR-29b-3p mmu-miR-301a-3p mmu-miR-301b-3p mmu-miR-302d-3p mmu-miR-3064-5p mmu-miR-3071-5p mmu-miR-3074-1-3p mmu-miR-3085-3p mmu-miR-3097-3p mmu-miR-30e-5p mmu-miR-329-3p mmu-miR-338-5p mmu-miR-339-5p mmu-miR-340-5p
mmu-miR-344-3p mmu-miR-344c-3p mmu-miR-344d-3p mmu-miR-344e-3p mmu-miR-34b-5p mmu-miR-361-5p mmu-miR-362-3p mmu-miR-370-3p mmu-miR-410-3p mmu-miR-425-5p mmu-miR-434-3p mmu-miR-466a-5p mmu-miR-466b-5p mmu-miR-466c-5p mmu-miR-466d-5p mmu-miR-466e-5p mmu-miR-466i-3p mmu-miR-466i-5p mmu-miR-466k mmu-miR-466l-5p mmu-miR-466o-5p mmu-miR-466p-5p mmu-miR-466q mmu-miR-471-3p mmu-miR-488-3p
mmu-miR-494-3p mmu-miR-495-3p mmu-miR-500-3p mmu-miR-501-3p mmu-miR-503-5p mmu-miR-511-5p mmu-miR-5119 mmu-miR-5135 mmu-miR-532-5p mmu-miR-541-5p mmu-miR-590-3p mmu-miR-615-5p mmu-miR-654-3p mmu-miR-666-3p mmu-miR-675-3p mmu-miR-684 mmu-miR-709 mmu-miR-712-5p mmu-miR-717 mmu-miR-7578 mmu-miR-758-3p mmu-miR-759 mmu-miR-760-5p mmu-miR-7a-5p mmu-miR-7b-5p
mmu-miR-878-5p mmu-miR-9-5p mmu-miR-99b-5p
